# response to starvation

Organism: Mus musculus
Source: Gene Ontology annotations
Aspect: biological process
Evidence codes: IBA biological aspect of ancestor; IDA direct assay; IEA electronic annotation; IEP expression pattern; IMP mutant phenotype; ISO sequence orthology; ISS sequence or structural similarity

Any process that results in a change in state or activity of a cell or an organism (in terms of movement, secretion, enzyme production, gene expression, etc.) as a result of a starvation stimulus, deprivation of nourishment.

Genes annotated directly (22):
- Acadm (acyl-Coenzyme A dehydrogenase, medium chain): acts upstream of or within, IMP PMID:16121256
- Alkal2 (ALK and LTK ligand 2): acts upstream of or within, IDA (occurs in neuron) PMID:35412887
- Apol6 (apolipoprotein L 6): acts upstream of or within, IDA PMID:38167864; IMP PMID:38167864
- Atg7 (autophagy related 7): acts upstream of or within, IMP PMID:15866887
- Atm (ataxia telangiectasia mutated): acts upstream of or within, ISO
- Cad (carbamoyl-phosphate synthetase 2, aspartate transcarbamylase, and dihydroorotase): involved in, ISO; IEA
- Cckar (cholecystokinin A receptor): involved in, ISO
- Chek2 (checkpoint kinase 2): acts upstream of or within, ISO | involved in, IEA; ISO
- Ddit3 (DNA-damage inducible transcript 3): involved in, IDA PMID:22242125
- Fabp1 (fatty acid binding protein 1, liver): acts upstream of or within, IMP PMID:21350192
- Fabp2 (fatty acid binding protein 2, intestinal): acts upstream of or within, IMP PMID:21350192
- Foxk2 (forkhead box K2): involved in, IDA PMID:25402684
- Foxo3 (forkhead box O3): involved in, IDA PMID:18054315; IDA PMID:18054316; IBA
- Gcgr (glucagon receptor): involved in, IMP PMID:19046568
- Lrp11 (low density lipoprotein receptor-related protein 11): involved in, IEP (occurs in amygdala) PMID:25262641
- Mfsd11 (major facilitator superfamily domain containing 11): acts upstream of or within, IMP (occurs in brain) PMID:27272503
- Mfsd8 (major facilitator superfamily domain containing 8): acts upstream of or within, IMP (occurs in cerebellar granule cell precursor) PMID:30301600
- Pdk4 (pyruvate dehydrogenase kinase, isoenzyme 4): involved in, IMP PMID:16606348
- Slc61a1 (solute carrier family 61 member 1): acts upstream of or within, IMP (occurs in brain) PMID:27272503
- Ulk1 (unc-51 like kinase 1): involved in, IDA PMID:18443221; IBA; IEA
- Ulk2 (unc-51 like kinase 2): involved in, IDA PMID:18443221; IBA; IEA
- Zfp36 (zinc finger protein 36): involved in, ISS; IEA; ISO

Genes annotated directly: involved in, IEA (11):
- Acat1 (acetyl-Coenzyme A acetyltransferase 1)
- Ucn3 (urocortin 3)
- Sstr1 (somatostatin receptor 1)
- Cbl (Cbl proto-oncogene)
- Adsl (adenylosuccinate lyase)
- Bnip1 (BCL2/adenovirus E1B interacting protein 1)
- Hmgcs2 (3-hydroxy-3-methylglutaryl-Coenzyme A synthase 2)
- Cps1 (carbamoyl-phosphate synthetase 1)
- Cartpt (CART prepropeptide)
- Hspa8 (heat shock protein family A (Hsp70) member 8)
- Oxct1 (3-oxoacid CoA transferase 1)

Genes annotated directly: involved in, IBA (6):
Gip, Bcas3, Pck2, Pck1, Ulk3, Hcrt

Genes annotated directly: involved in, IEA; ISO (4):
Tbc1d5, Trim32, Foxk1, Yars1

Shown not to apply (1):
- Ucn (urocortin): involved in, IMP PMID:12091910

Further genes annotated to more specific terms (208):
4921509C19Rik, 4933438K21Rik, Akt1, Alb, Aldoa, Ambra1, Angptl4, Asns, Atf2, Atf3, Atf4, Atg14, Atg4b, Atg5, Atxn3, Axin1, Bcl2, Becn1, Becn2, Bhlha15, Bmpr2, Cadps2, Castor1, Cdkn1a, Chka,
Clec16a, Comt, Cpeb4, Ctsl, Cul3, Dele1, Depdc5, Dnajc15, Dpys, Dsc2, Ehmt2, Eif2a, Eif2ak1, Eif2ak2, Eif2ak3, Eif2ak4, Eif2b1, Eif2s1, Eif4ebp1, Elapor1, Fads1, Fas, Fbxo22, Fcor, Flcn,
Fnip1, Fos, Foxa3, Foxo1, Gabarap, Gabarapl1, Gabarapl2, Galp, Gas2l1, Gas6, Gba1, Gck, Gcn1, Glul, Gpr155, Hfe, Higd1a, Hmox2, Hnrnpa1, Hnrnpl, Hrk, Hspa5, Ifi207, Impact, Inhbb,
Itfg2, Jmy, Jun, Kat5, Kics2, Klf10, Klhl22, Kptn, Krt20, Lamp2, Larp1, Lars1, Lrrk2, Map1lc3a, Map1lc3b, Map3k5, Mapk1, Mapk3, Mapk8, Mat2a, Mcu, Mfsd2a, Micu1, Mios, Mtmr3,
Mtor, Mup1, Mybbp1a, Myh13, Myod1, Nfe2l2, Nprl2, Nprl3, Nuak2, Nupr2, Pak1, Pak2, Pak3, Pak4, Pak5, Pak6, Pcsk9, Pex2, Pick1, Pik3c2a, Pik3c2b, Pik3c3, Pik3r4, Pim1, Plin2,
Plin3, Pmaip1, Ppara, Ppm1d, Prkaa1, Prkaa2, Prkag1, Prkag2, Prkag3, Prkch, Prkd1, Prmt1, Psenen, Rbx1, Ripor1, Rnase4, Rnf152, Rnf167, Rps25, Rptor, Rraga, Rragb, Rragc, Rragd, Rrp8,
Samtor, Sar1a, Sar1b, Seh1l, Sesn1, Sesn2, Sesn3, Sfrp1, Sh3glb1, Sirt1, Slc2a1, Slc34a1, Slc38a2, Slc38a3, Slc39a4, Slc39a5, Slc7a5, Slco2b1, Smdt1, Srebf1, Srebf2, Stambpl1, Stk11, Stk24, Stk26,
Suv39h1, Szt2, Tbc1d7, Tbl2, Tcf7l2, Tfeb, Tnfrsf11a, Tnrc6a, Trp53, Tsc1, Tsc2, Ttc5, Tulp3, Ucp2, Upp1, Usp4, Vps41, Wdr24, Wdr45, Wdr45b, Wdr59, Wipi1, Wipi2, Wnt2b, Wnt4,
Wnt9b, Wrn, Xbp1, Yme1l1, Ywhag, Ywhaz, Zc3h12a, Zfyve1

Identifier: GO:0042594
Parent terms: is a response to stress; is a response to nutrient levels
Child terms with annotated genes: cellular response to starvation (206); behavioral response to starvation (2); response to metal ion starvation (9); response to amino acid starvation (71)
